Histone deacetylase 11 (HDAC11)
Therapeutic Target Database, patented-recorded target

Gene: HDAC11
Synonyms: HD11
Class: Carbon-nitrogen hydrolase
EC number: EC 3.5.1.98
Function: Gives a tag for epigenetic repression and plays an important role in transcriptional regulation, cell cycle progression and developmental events. Histone deacetylases act via the formation of large multiprotein complexes. Responsible for the deacetylation of lysine residues on the N-terminal part of the core histones (H2A, H2B, H3 and H4).

Drugs by highest clinical status
Patented: PMID29671355-Compound-36 (inhibitor); PMID29671355-Compound-23 (inhibitor); PMID29671355-Compound-44 (inhibitor); PMID29671355-Compound-21 (inhibitor); PMID29671355-Compound-62 (inhibitor); PMID29671355-Compound-43 (inhibitor); PMID29671355-Compound-25 (inhibitor)
